# nitric-oxide synthase binding

Organism: Homo sapiens
Source: miEAA, miRPathDB GO Molecular function mature

microRNAs (3):
- hsa-miR-3973
- hsa-miR-423-5p
- hsa-miR-5702
